SCN Absolutely Specific Genes (SCN-ASGs), dataset: jz18
Homo sapiens, Enrichr library Enrichr Users Contributed Lists 2020

Set type: gene lists contributed by users
Resource: https://maayanlab.cloud/Enrichr

Genes (22):
CCDC152, CIB3, CTAGE1, CTAGE15, CTAGE4, CTAGE6, CTAGE8, CTAGE9, DNASE2B, GDF2, GNAT1, LRAT, MIA2, PIN4, PRG4, SAA1, SAA2, SERPINA12, SERPINA7, SLC17A8, VMO1, VSIG4
